Organism: Gallus gallus
Source: miRDB v6.0
Method: targets predicted by MirTarget, scored from 50 to 100; a score above 80 is most likely real

Predicted targets, score 80 to 90 (14):
CHP1, COMTD1, DLGAP5, GID4, ITM2A, NEMP2, PRKD3, RFX4, SCRN1, SEPTIN14, SLC25A4, SNX8, STS, TARS

Predicted targets, score 90 to 100 (4):
C4ORF19 CCDC93 CHIC1 CNRIP1

Transcript models since retired from RefSeq, score 80 or more (6):
- XM_015274086
- XM_015274067
- XM_015274066
- XM_015282689
- XM_004938428
- XM_015294344

microRNA: gga-miR-1759-5p
